# Moderate postnatal growth retardation

Organism: Homo sapiens
Source: Human Phenotype Ontology gene annotations

A moderate degree of slow or limited growth after birth, being between three and four standard deviations below age- and sex-related norms.

Genes with this phenotype in their diseases (2):
- SLC5A2 (solute carrier family 5 member 2): Familial renal glucosuria (ORPHA:69076, occasional)
- IGFALS (insulin like growth factor binding protein acid labile subunit): Short stature due to primary acid-labile subunit deficiency (ORPHA:140941, very frequent)

Identifier: HP:0008855
Synonyms: Moderate growth delay in children
Parent terms: is a Postnatal growth retardation
